HNF4A (hepatocyte nuclear factor 4 alpha)
Homo sapiens, TransmiR v3, literature

Activated microRNAs (56):
- hsa-mir-382: PMID 23775631
- hsa-mir-369: PMID 23775631
- hsa-mir-146a: Huh7, ChIP; PMID 37875229
- hsa-mir-150: PMID 25435958
- hsa-mir-323: PMID 23775631
- hsa-mir-377: HepG2, ChIP, ChIP-seq; PMID 23775631, 30414976
- hsa-mir-376b: PMID 23775631
- hsa-mir-101-2: PMID 28217257
- hsa-mir-411: PMID 23775631
- hsa-mir-655: PMID 23775631
- hsa-mir-124-1: PMID 24752868
- hsa-mir-453: PMID 23775631
- hsa-mir-1197: PMID 23775631
- hsa-mir-656: PMID 23775631
- hsa-mir-124: PMID 22153071, 24619225
- hsa-mir-496: PMID 23775631
- hsa-mir-409: PMID 23775631
- hsa-mir-758: PMID 23775631
- hsa-mir-410: PMID 23775631
- hsa-mir-376a-1: PMID 23775631
- hsa-mir-34a: feedback loop; PMID 24766136
- hsa-mir-299: PMID 23775631
- hsa-mir-668: PMID 23775631
- hsa-mir-381: PMID 23775631
- hsa-mir-200c: PMID 24766136
- hsa-mir-412: PMID 23775631
- hsa-mir-494: PMID 23775631
- hsa-mir-487a: PMID 23775631
- hsa-mir-96: PMID 24335145
- hsa-mir-380: PMID 23775631
- hsa-mir-148a: HepG2;HEK-293T, EMSA, ChIP; PMID 33895159
- hsa-mir-485: PMID 23775631
- hsa-mir-376a: PMID 23775631
- hsa-mir-487b: PMID 23775631
- hsa-mir-192: PMID 28217257, 28465351
- hsa-mir-654: PMID 23775631
- hsa-mir-182: PMID 24335145
- hsa-mir-379: PMID 23775631
- hsa-mir-376c: PMID 23775631
- hsa-mir-544: PMID 23775631
- hsa-mir-194: PMID 28465351
- hsa-mir-543: PMID 23775631
- hsa-mir-7-2: PMID 24752868
- hsa-mir-134: PMID 23775631
- hsa-mir-200b: PMID 24766136
- hsa-mir-329-2: PMID 23775631
- hsa-mir-539: PMID 23775631
- hsa-mir-183: PMID 24335145
- hsa-mir-200a: PMID 24766136
- hsa-mir-495: PMID 23775631
- hsa-mir-329-1: PMID 23775631
- hsa-mir-154: PMID 23775631
- hsa-mir-1193: PMID 23775631
- hsa-mir-433: HepG2, ChIP, ChIP-seq; PMID 30414976
- hsa-mir-889: PMID 23775631
- hsa-mir-194-2: PMID 28217257

microRNAs reported both ways (1):
- hsa-mir-122: Huh7, Luciferase reporter assay; PMID 20842632, 21241755, 25422324, 36449366
